Set: Giant congenital nevus
Species: Homo sapiens
Database: Enrichr library Rare Diseases GeneRIF Gene Lists
Set type: genes associated with a disease
Resource: https://www.ncbi.nlm.nih.gov/gene/about-generif

Genes (11):
FGF23, NRAS, SOX10, MC1R, BRAF, CDKN1C, CDH1, TERT, H19, KCNQ1OT1, HRAS
